Organism: Schizosaccharomyces pombe
Source: PomBase single-locus phenotype annotations

Genes whose perturbation gives this phenotype (2):
- crp79 (poly(A)-binding protein Crp79): crp79delta (deletion, microscopy) PMID:33202882; meu5-E33 (nucleotide_mutation, Not assayed or wild type, microscopy) PMID:33202882
- cyc1 (cytochrome c): cyc1delta (deletion, microscopy) PMID:33202882

Phenotype: decreased outer prospore membrane breakdown
A cellular process phenotype in which breakdown of the outer layer of the prospore membrane (forespore membrane; FSM) is decreased. Normally, the outer of the two FSM layers breaks down completely, producing a mature spore. When FSM breakdown does not occur normally, the outer FSM layers of two adjacent spores may be fused.
Identifier: FYPO:0007605
Synonyms: decreased outer forespore membrane breakdown; decreased outer membrane FSM breakdown; decreased outer prospore membrane degradation; reduced outer prospore membrane breakdown
Parent terms: is a abnormal prospore formation
